# GO0008046 axon guidance receptor activity

Organism: Mus musculus
Source: miEAA, miRWalk GO mature

microRNAs (15):
- mmu-let-7b-5p
- mmu-miR-136-5p
- mmu-miR-149-5p
- mmu-miR-17-5p
- mmu-miR-181a-5p
- mmu-miR-190a-5p
- mmu-miR-19b-3p
- mmu-miR-223-3p
- mmu-miR-26a-5p
- mmu-miR-297a-5p
- mmu-miR-301b-3p
- mmu-miR-30e-5p
- mmu-miR-340-5p
- mmu-miR-541-5p
- mmu-miR-7b-5p
